# mixed glioma

Organism: Rattus norvegicus
Source: Alliance of Genome Resources disease annotations
Evidence codes: IEA electronic annotation

Associated genes (1):
- Rtel1 (regulator of telomere elongation helicase 1): implicated via orthology, IEA based on RTEL1 (Hsa)

Identifier: DOID:5076
Synonyms: mixed gliomas; mixed neuroglial tumor
Parent terms: is a high grade glioma
